microRNA set: ErbB-3 class receptor binding (GO:0043125)
Species: Mus musculus
Database: miEAA, GO Annotations indirect mature

microRNAs (19):
- mmu-miR-103-3p
- mmu-miR-15a-5p
- mmu-miR-208a-5p
- mmu-miR-22-3p
- mmu-miR-297a-5p
- mmu-miR-3095-5p
- mmu-miR-329-3p
- mmu-miR-340-5p
- mmu-miR-362-3p
- mmu-miR-381-3p
- mmu-miR-425-5p
- mmu-miR-466f-3p
- mmu-miR-466i-3p
- mmu-miR-466l-3p
- mmu-miR-466m-3p
- mmu-miR-466o-3p
- mmu-miR-539-3p
- mmu-miR-669f-3p
- mmu-miR-873a-5p
